Organism: Homo sapiens
Source: Harmonizome dataset HMDB Metabolites of Enzymes
Set type: metabolite
Association: protein-metabolite associations by manual literature curation
Measurement: association by literature curation

Genes (42):
ABHD4 ATP10A ATP10B ATP10D ATP11A ATP11B ATP11C ATP8A1 ATP8A2 ATP8B1 ATP8B2 ATP8B3 ATP8B4 ATP9A CEPT1 NAPEPLD PEBP1 PEBP4 PEMT PISD PLA2G10 PLA2G12B PLA2G1B PLA2G2D PLA2G2E
PLA2G2F PLA2G3 PLA2G4A PLA2G4B PLA2G5 PLA2G6 PLD1 PLD2 PLD3 PLD4 PLSCR1 PLSCR2 PLSCR3 PLSCR4 PLSCR5 PLTP SELENOI

Gene list: PE(20:4(8Z,11Z,14Z,17Z)/20:3(5Z,8Z,11Z))
Link: http://www.hmdb.ca/metabolites/HMDB09430
